Organism: Mus musculus (genes given as human orthologs)
Source: Harmonizome dataset Allen Brain Atlas Adult Mouse Brain Tissue Gene Expression Profiles
Set type: tissue
Association: gene-tissue associations by differential expression of gene across tissues
Measurement: gene expression by in situ hybridization

High expression (286):
RGP1, KCNJ13, SQSTM1, SIGLEC1, ZBTB18, ST13, MRPS9, PTGER1, KIF3B, OSM, CFAP96, SMIM19, EXOC3L1, C3orf62, FBXL8, AHCYL1, TMEM169, MMP2, BPIFC, LPCAT2, PRSS58, ZNF597, MVB12B, CC2D1B, TFDP2,
NAALAD2, GART, S1PR2, MRPL34, ZFAND1, VAMP8, UBE2R2, SAA2-SAA4, FANCM, CLDN14, NAF1, MGMT, ACO2, CPEB3, FKBP7, RUVBL2, NFASC, NPB, PYROXD1, PTRHD1, PHPT1, MRS2, TIMM21, DNAJC18, EPC1,
PGLS, IL1A, RPP14, SMAD6, NIBAN2, FBXO5, ITGA9, ELMOD2, SALL4, CCDC42, ATG2A, OCEL1, TEKT5, FUT9, TRIM72, CCDC68, SAXO6, HIBCH, SMYD4, ADAM32, TSEN54, SLC22A15, STPG3, PLD1, FOXR1,
OSBPL7, OTOP2, TRMU, DDX51, FERMT3, MRPL20, RENBP, MVB12A, NDUFB3, MPC2, TREX2, NCR1, DUSP28, GLIS2, ZNF212, KCNJ10, TENT5D, GARS1, PRXL2A, NOD1, OLFML3, MTUS2, TCAF2, ODF1, ATP6V1G3,
PKN3, THNSL1, BMP10, SLC60A2, GHITM, EIF5B, MREG, QRFPR, NSD1, INTS6L, BRS3, CCDC38, PREP, DCAF15, NEK9, TMEM232, INSR, KRT73, ACAA2, ACOT4, JMY, IRAK1BP1, SIGLEC8, MECR, C9orf50,
GPR157, LRRC3C, ZNF398, WTAP, H2AZ1, NIPAL1, ZZZ3, JAKMIP2, RXFP4, TRPV4, EIF1AY, COX11, WNK1, TOMM34, FRMD5, ZDHHC3, SELENOP, STEAP1, ENPP2, FAM161A, XAF1, NGDN, NAT2, NDUFV1, JMJD6,
MYO5C, LOC100129361, PLEKHG4, SLC2A9, ITSN1, NUPR2, KIF2B, SFTPC, EPM2A, DMAP1, EPHA10, SCP2, SSRP1, C5AR1, ACOX2, SCRN2, NFKBID, EIF2A, ATP23, INTS1, SEC14L4, CDC37, MTA3, POLM, DIP2A,
NDRG1, CABLES2, SLC9A1, PIGO, HSP90AB1, ITPR2, CXXC4, CST9L, GLS2, MSANTD3, FGD1, OR51E1, RPS18, LRPPRC, COL14A1, COL4A6, NFYC, PDLIM4, KCND1, SFRP1, LYZL6, B9D1, TRIM40, DTNB, INKA1,
HPD, EPAS1, NAALADL1, UBL3, KIF6, HAT1, C8orf82, PRKAG1, TMEM102, ADAMTS3, TMEM65, TRADD, USP8, RANBP3, ORC1, DMGDH, TSEN15, OTOA, ITFG1, GLUD1, LIF, TNK2, BCL2A1, FDXR, CCDC174,
NOL8, OR6B1, CUEDC2, ASXL1, ZNF146, GAS2, GSKIP, CFAP53, TMEM71, ESRRG, S100A13, TLK2, ZNF8, BCL2, CHCHD7, FBXO24, PHF24, NR1D2, ACTA1, LIAT1, DDX49, ADPRHL1, RBAK, CCDC126, RPL4,
TMEM26, RCBTB1, TYMS, FRMPD1, CFAP69, DAB2, MRPS10, IFT88, GPR183, GOLGA1, LRR1, MUTYH, NIPBL, SLC45A4, NFAT5, IKBKG, PITRM1, RASIP1, TAS2R1, CRYAB, PLCD4, PAX8, ACKR4, SIX6, FGFR2,
FSIP1, NRL, GMNN, ATF1, TSG101, HCCS, SLAIN1, UPP1, ZCCHC2, NEK4, PCM1

Low expression (262):
LRRC3B, FBXW4, TRIP13, TAF12, LCN6, PCDHA7, DGKG, CNOT6L, RAMP1, CHODL, CRYL1, OPN1LW, BAIAP2L2, CYP17A1, POGLUT2, UTP15, CYB5R4, LRRIQ4, PLOD2, IRF7, DNASE1, MYOCD, ZNF354A, ARID1B, SELENOK,
CERCAM, PTPRU, TBX6, CHD1L, COMMD1, OSGEP, AKNAD1, TPH2, NT5C2, PDE3B, FANCB, RHAG, PCDH18, C11orf91, DSG4, DAB1, AHCTF1, SLCO1A2, FERRY3, GHRHR, SLC12A7, CDK20, SLC33A2, BBS1, KCNB2,
PRRC1, SECTM1, GNG4, ANKRD44, DMBT1, ZIC4, SAR1A, CCDC116, CXorf66, CNPY4, C9orf43, CFI, CRY2, TECTA, PRKG2, DCDC1, LAS1L, FLRT3, SLC25A35, SLC2A4, GPRC6A, FOXF2, CASP2, CPA5, PRR9,
NUPR1, RTCB, LLGL2, GEMIN4, TIPE3, PPEF2, PCSK1, WIZ, KREMEN2, UGT2A2, PDLIM5, C19orf44, TMEM79, PCDHA2, LAMA4, POPDC1, TREM1, PTGS2, SCN2A, CXCL13, WFDC1, EPHA7, MICOS10, AMELY, SLX4IP,
KCNE3, UTS2B, ACTL7B, PPRC1, NIPAL2, AKR1B10, MAGEB16, CDPF1, CAPN10, WDHD1, ATP11B, PNRC2, ARID3B, TRPS1, EHF, CENPM, LHFPL1, MN1, UNC5D, BPIFB3, SHC1, EEF1B2, PRR12, RNF183, OR13C8,
SLC44A5, EFNA2, LRRC10, VAX1, UQCRQ, NELL2, CATSPERG, BTN2A2, TOLLIP, CST11, NEK7, MAB21L3, HERC1, CNIH3, CYB561D1, REG3G, GNAO1, SAG, PDILT, C6orf141, NXPH2, VAMP4, TSPAN10, IFT54, MIS12,
NAA35, RNASE2, CGA, CRIP1, TSGA13, DLX6, TWF2, GATA5, CDC25C, TMEM179B, UBE2G2, CRIM1, CYP7B1, HOOK1, ADGRF1, MBD6, SLC25A38, LRATD1, PRR14, MYO9B, ADCY4, MTIF2, EIF2B2, RNASE10, BCAT2,
TXNDC11, YIPF5, DCTN6, KCNQ5, MPO, ADAMDEC1, EXOC6, GMEB1, GRIP1, TRPM6, CPNE5, STX5, CIAO2A, BPIFA3, CCDC125, WFDC5, PARD3, WIF1, MMP17, TMEM183A, LIX1, PGAP1, NLRP9, FXR2, FAM76A,
NEDD8, IFT38, TFAP2D, SOX6, SLC6A6, IYD, SHC2, RNASE13, PRG2, FBXL7, NOS3, RRAS, TMC3, MAS1, ZMYND8, MANSC1, MAOB, MTRFR, POU5F1, LCT, ADAMTS9, SLTM, HSD17B6, PELI1, SMAD5,
PXK, MACROH2A1, LTK, SLC36A2, LRRC15, GHDC, MICAL1, NPC1L1, FTSJ3, EMC3, BEX4, CCSAP, CCDC15, HPX, ZFP2, ERO1A, FAH, RBBP9, ASF1A, CTH, FGD6, UXT, VAMP5, KITLG, LRFN3,
CALHM5, EXOC3, PSME1, CAPN13, OAF, TFAP2C, UBE2K, RBM12B, PRDM1, AMN, EXT2, FZD6

Set: superficial stratum of r5Ve
